plk3
Homo sapiens, Harmonizome dataset GeneRIF Biological Term Annotations

polo-like kinase 3. Cytokine-inducible kinase is a putative serine/threonine kinase. CNK contains both a catalytic domain and a putative regulatory domain. It may play a role in regulation of cell cycle progression and tumorigenesis. [provided by RefSeq, Jul 2008] (NCBI Entrez Gene Database, 1263)

Set type: biological term
Association: gene-biological term associations from literature-supported statements describing functions of genes
Measurement: association by literature curation

Genes (19):
- ATF2 (activating transcription factor 2)
- ATM (ATM serine/threonine kinase)
- AURKA (aurora kinase A)
- BUB1B (BUB1 mitotic checkpoint serine/threonine kinase B)
- CDC25C (cell division cycle 25C)
- CHEK2 (checkpoint kinase 2)
- H2AX (H2A.X variant histone)
- HIF1A (hypoxia inducible factor 1 subunit alpha)
- JUN (Jun proto-oncogene, AP-1 transcription factor subunit)
- MAP2K1 (mitogen-activated protein kinase kinase 1)
- PLK1 (polo like kinase 1)
- PLK2 (polo like kinase 2)
- PLK3 (polo like kinase 3)
- PTEN (phosphatase and tensin homolog)
- RBBP8 (RB binding protein 8, endonuclease)
- RELA (RELA proto-oncogene, NF-kB subunit)
- SNCA (synuclein alpha)
- TOP2A (DNA topoisomerase II alpha)
- TP53 (tumor protein p53)
